GW867253
Homo sapiens, Probes & Drugs

Targets (4):
- ACAD8 (acyl-CoA dehydrogenase family member 8): inhibitor; biochemical pActivity 5.67
- GRK2 (G protein-coupled receptor kinase 2): inhibitor; biochemical pActivity 5.73
- PI4KB (phosphatidylinositol 4-kinase beta): inhibitor
- PIK3CG (phosphatidylinositol-4,5-bisphosphate 3-kinase catalytic subunit gamma): inhibitor
